Organism: Homo sapiens
Source: GeneSigDB
Tissue: Bone
Study organism: Human
Platform: affy_U133A
Source paper: PMID 18172295, Table11

Genes (19):
ATF3, BCL2, BCL2L1, BCL3, CCND1, CCND2, FGFR3, IL6R, MAF, MAFG, MYB, MYBL2, MYC, MYCL, MYCN, NSD2, PIM2, RAN, TMEM184B

Signature: Bone_Heller08_28genes
Table 1. Selected proto-oncogenes down-regulated by Aza-dC  TSA  and Aza-dC/TSA in MM cell lines bracketed numbers indicate fold changes obtained by real-time RT-PCR
